# cyclin D2-CDK6 complex

Organism: Mus musculus
Source: Gene Ontology annotations
Aspect: cellular component
Evidence codes: IDA direct assay

A protein complex consisting of cyclin D2 and cyclin-dependent kinase 6 (CDK6). Cyclins are characterized by periodicity in protein abundance throughout the cell cycle. Cyclin-dependent kinases represent a family of serine/threonine protein kinases that become active upon binding to a cyclin regulatory partner.

Genes annotated directly (1):
- Cdk6 (cyclin dependent kinase 6): part of, IDA PMID:7739547

Identifier: GO:0097132
Parent terms: is a cyclin-dependent protein kinase holoenzyme complex
